Organism: Homo sapiens
Source: Rat Genome Database disease ontology annotations
Evidence codes: IAGP association of genotype and phenotype; ISS sequence or structural similarity

Genes annotated directly (1):
- ARMC2 (armadillo repeat containing 2): IAGP from ClinVar; IAGP from OMIM; IAGP from ClinVar PMID:25741868; 2 more

Disease: spermatogenic failure 38
A spermatogenic failure characterized by multiple morphologic abnormalities of the flagella resulting in infertility and asthenoteratozoospermia that has material basis in homozygous or compound heterozygous mutation in the ARMC2 gene on chromosome 6q21.
Identifier: DOID:0111919
Synonyms: ARMC2-RELATED DISORDER; SPGF38
Parent terms: is a autosomal recessive disease; is a spermatogenic failure
